# NONHSAG053614

Organism: Homo sapiens
Source: miEAA, NPInter mature

microRNAs (3):
- hsa-miR-494-3p
- hsa-miR-485-3p
- hsa-miR-6884-5p
